Organism: Homo sapiens
Source: Harmonizome dataset GO Biological Process Annotations
Set type: biological process
Association: gene-biological process associations from curated gene annotations
Measurement: association by literature curation

Genes (9):
BLOC1S3 BLOC1S6 RAB38 AP3D1 BLOC1S5 AP1G1 RAB32 AP1M1 CD63

Gene list: endosome to pigment granule transport
The directed movement of substances from endosomes to pigment granules. (Gene Ontology, GO_0043485)
Link: http://amigo.geneontology.org/amigo/term/GO:0043485
